Organism: Homo sapiens
Source: miEAA, GO Annotations indirect mature

microRNAs (133):
- hsa-miR-1-3p
- hsa-miR-1-5p
- hsa-miR-101-3p
- hsa-miR-101-5p
- hsa-miR-106a-5p
- hsa-miR-106b-5p
- hsa-miR-107
- hsa-miR-124-3p
- hsa-miR-1252-3p
- hsa-miR-125a-3p
- hsa-miR-125a-5p
- hsa-miR-126-3p
- hsa-miR-126-5p
- hsa-miR-1277-5p
- hsa-miR-1293
- hsa-miR-133a-3p
- hsa-miR-134-5p
- hsa-miR-140-5p
- hsa-miR-141-5p
- hsa-miR-145-5p
- hsa-miR-147a
- hsa-miR-148a-3p
- hsa-miR-150-5p
- hsa-miR-152-3p
- hsa-miR-15a-5p
- hsa-miR-15b-5p
- hsa-miR-16-1-3p
- hsa-miR-16-5p
- hsa-miR-17-5p
- hsa-miR-181a-5p
- hsa-miR-185-5p
- hsa-miR-186-5p
- hsa-miR-195-5p
- hsa-miR-199a-3p
- hsa-miR-199a-5p
- hsa-miR-200b-3p
- hsa-miR-200c-3p
- hsa-miR-203a-3p
- hsa-miR-205-3p
- hsa-miR-205-5p
- hsa-miR-206
- hsa-miR-20a-5p
- hsa-miR-20b-5p
- hsa-miR-21-5p
- hsa-miR-218-5p
- hsa-miR-26a-5p
- hsa-miR-296-5p
- hsa-miR-297
- hsa-miR-299-3p
- hsa-miR-29a-3p
- hsa-miR-29b-3p
- hsa-miR-29c-3p
- hsa-miR-302d-3p
- hsa-miR-3126-5p
- hsa-miR-3163
- hsa-miR-320a-3p
- hsa-miR-329-3p
- hsa-miR-330-3p
- hsa-miR-335-5p
- hsa-miR-338-3p
- hsa-miR-338-5p
- hsa-miR-34a-5p
- hsa-miR-34b-3p
- hsa-miR-361-5p
- hsa-miR-362-3p
- hsa-miR-363-5p
- hsa-miR-3646
- hsa-miR-3662
- hsa-miR-369-3p
- hsa-miR-372-3p
- hsa-miR-373-3p
- hsa-miR-374a-5p
- hsa-miR-374b-3p
- hsa-miR-374b-5p
- hsa-miR-378a-3p
- hsa-miR-383-5p
- hsa-miR-3924
- hsa-miR-3941
- hsa-miR-410-3p
- hsa-miR-423-3p
- hsa-miR-424-5p
- hsa-miR-4263
- hsa-miR-429
- hsa-miR-4483
- hsa-miR-4497
- hsa-miR-451b
- hsa-miR-4524a-5p
- hsa-miR-4524b-5p
- hsa-miR-4719
- hsa-miR-4735-5p
- hsa-miR-4789-5p
- hsa-miR-495-3p
- hsa-miR-497-5p
- hsa-miR-503-5p
- hsa-miR-504-5p
- hsa-miR-5193
- hsa-miR-520g-3p
- hsa-miR-520h
- hsa-miR-567
- hsa-miR-568
- hsa-miR-5682
- hsa-miR-5688
- hsa-miR-5692a
- hsa-miR-5692b
- hsa-miR-5692c
- hsa-miR-5694
- hsa-miR-576-5p
- hsa-miR-598-5p
- hsa-miR-603
- hsa-miR-646
- hsa-miR-660-3p
- hsa-miR-670-5p
- hsa-miR-6745
- hsa-miR-6748-5p
- hsa-miR-6756-5p
- hsa-miR-6759-5p
- hsa-miR-6766-5p
- hsa-miR-6769a-5p
- hsa-miR-6769b-5p
- hsa-miR-6793-5p
- hsa-miR-6838-5p
- hsa-miR-6870-3p
- hsa-miR-6871-3p
- hsa-miR-6873-5p
- hsa-miR-6875-5p
- hsa-miR-7-1-3p
- hsa-miR-7-2-3p
- hsa-miR-718
- hsa-miR-8485
- hsa-miR-9-5p
- hsa-miR-93-5p
- hsa-miR-942-3p
- hsa-miR-95-5p

microRNA set: positive regulation of retinal ganglion cell axon guidance (GO:1902336)
